Organism: Homo sapiens
Source: Harmonizome dataset PFOCR Pathway Figure Associations 2024
Set type: pathway
Association: protein-pathway associations extracted from figures in published literature
Measurement: association by literature curation

Genes (10):
TRPV1, FADD, FAS, CASP8, EGFR, BAX, CASP9, ATF4, PDK1, CASP3

Gene list: PMC11120667__F12
Proposed model of the mechanisms of action of female M (Pathway Figure Optical Character Recognition, )
Study: PMC11120667
Link: https://pfocr.wikipathways.org/figures/PMC11120667__F12.html
